Organism: Homo sapiens
Source: Gene Ontology annotations
Aspect: biological process
Evidence codes: IBA biological aspect of ancestor; IEA electronic annotation; ISS sequence or structural similarity

Genes annotated directly (1):
- SPATA19 (spermatogenesis associated 19): involved in, ISS; IBA; IEA

GO term: sperm mitochondrion organization
A process that is carried out at the cellular level which results in the assembly, arrangement of constituent parts, or disassembly of sperm mitochondria; the process in which they take on their characteristic morphology; they are flattened, elongated, and arranged circumferentially into a tight helical coil around the tail-dense fibers of the mature sperm.
Identifier: GO:0030382
Synonyms: sperm mitochondria organisation
Parent terms: is a mitochondrion organization
